Gene list: Essential tremor
Species: Homo sapiens
Database: Enrichr library Jensen DISEASES
Set type: genes associated with a disease
Resource: http://diseases.jensenlab.org/

Genes (25):
ANO3 CAMP CHCHD2 DRD3 EIF4ENIF1 FUS GCH1 GIGYF2 HAPLN4 HCN1 HS1BP3 HTRA2 KCNS2 LINGO1 LINGO2 LINGO4 PUM2 RPGRIP1L RTN4R SLC1A2 STK32B TENM4 TMEM230 TRS-TGA2 VIM
